# cellular response to lipoprotein particle stimulus

Organism: Homo sapiens
Source: Gene Ontology annotations
Aspect: biological process
Evidence codes: IDA direct assay

Any process that results in a change in state or activity of a cell (in terms of movement, secretion, enzyme production, gene expression, etc.) as a result of a lipoprotein particle stimulus.

Genes annotated directly (5):
- APOA1 (apolipoprotein A1): involved in, IDA PMID:27477018
- APOA2 (apolipoprotein A2): involved in, IDA PMID:27477018
- APOB (apolipoprotein B): involved in, IDA PMID:27477018
- APOE (apolipoprotein E): involved in, IDA PMID:27477018
- TREM2 (triggering receptor expressed on myeloid cells 2): involved in, IDA PMID:27477018

Further genes annotated to more specific terms (40):
- ABCA1 (ATP binding cassette subfamily A member 1)
- ABCG1 (ATP binding cassette subfamily G member 1)
- ABCG4 (ATP binding cassette subfamily G member 4)
- ADAM17 (ADAM metallopeptidase domain 17)
- ADTRP (androgen dependent TFPI regulating protein)
- AKT1 (AKT serine/threonine kinase 1)
- APP (amyloid beta precursor protein)
- CASR (calcium sensing receptor)
- CD36 (CD36 molecule (CD36 blood group))
- CD68 (CD68 molecule)
- CD81 (CD81 molecule)
- CD9 (CD9 molecule)
- CDH13 (cadherin 13)
- CES1 (carboxylesterase 1)
- FCER1G (Fc epsilon receptor Ig)
- GAS5 (growth arrest specific 5)
- ITGB1 (integrin subunit beta 1)
- ITGB2 (integrin subunit beta 2)
- LDLR (low density lipoprotein receptor)
- LPL (lipoprotein lipase)
- MIA3 (MIA SH3 domain ER export factor 3)
- MIR135A1 (microRNA 135a-1)
- MIR146A (microRNA 146a)
- MIR20A (microRNA 20a)
- MIR302A (microRNA 302a)
- MIR4286 (microRNA 4286)
- MIR758 (microRNA 758)
- MIR92A1 (microRNA 92a-1)
- MYD88 (MYD88 innate immune signal transduction adaptor)
- PPARG (peroxisome proliferator activated receptor gamma)
- RXRA (retinoid X receptor alpha)
- SCARB1 (scavenger receptor class B member 1)
- SOCS5 (suppressor of cytokine signaling 5)
- SREBF2 (sterol regulatory element binding transcription factor 2)
- SYK (spleen associated tyrosine kinase)
- TGFB1 (transforming growth factor beta 1)
- TICAM1 (TIR domain containing adaptor molecule 1)
- TLR4 (toll like receptor 4)
- TLR6 (toll like receptor 6)
- TXNIP (thioredoxin interacting protein)

Identifier: GO:0071402
Parent terms: is a cellular response to stimulus
Child terms with annotated genes: lipoprotein particle mediated signaling (5); cellular response to high density lipoprotein particle stimulus (4); cellular response to low-density lipoprotein particle stimulus (37)
